Organism: Rattus norvegicus
Source: Gene Ontology annotations
Aspect: biological process
Evidence codes: IBA biological aspect of ancestor; IDA direct assay; IEA electronic annotation; IMP mutant phenotype; ISO sequence orthology; ISS sequence or structural similarity

Genes annotated directly (9):
- Abca3 (ATP binding cassette subfamily A member 3): involved in, IEA; ISO
- Thrsp (thyroid hormone responsive): involved in, IMP PMID:20233797; ISS; IBA; ISO
- Mid1ip1 (MID1 interacting protein 1): involved in, IMP PMID:20233797; IBA
- Podn (podocan): involved in, IEA
- Scp2 (sterol carrier protein 2): involved in, IEA
- Trex1 (three prime repair exonuclease 1): acts upstream of or within, ISO
- Pck1 (phosphoenolpyruvate carboxykinase 1): involved in, ISS; ISO
- Lep (leptin): acts upstream of or within, ISO
- Cartpt (CART prepropeptide): involved in, IDA PMID:23318496

Further genes annotated to more specific terms (250):
Abca2, Abcd1, Abcd2, Abcg1, Abcg4, Abhd6, Acadl, Acadvl, Acsl3, Acsl5, Adgrf5, Adora2b, Agt, Akr1c3, Akt1, Angptl4, Anxa1, Apoa4, Apoa5, Apob, Apoc1, Apoc2, Apoc3, Apoe, Aqp8,
Armc5, Asah1, Asxl3, Atg7, Atp1a1, Avil, Avp, Avpr1a, Bglap, Bmp2, Bmp5, Bmp6, Brca1, Bscl2, C3, Capn2, Ccdc3, Ccn1, Cd74, Ceacam1, Ces1d, Cga, Chlsn, Chp1, Clcn2,
Cmtm2a, Cnep1r1, Cop1, Creb1, Crebl2, Ctdnep1, Cyp17a1, Cyp51, Cyp7a1, Dab2, Dbi, Dcaf5, Ddx20, Dgat1, Dgat2, Dgkh, Dgkq, Dhcr7, Dhh, Dkk3, Dkkl1, Edn1, Edn2, Egr1, Eif6,
Elovl5, Enpp7, Erbb4, Erlin1, Erlin2, Fabp3, Fabp5, Fam120a, Fancd2os, Fdps, Fgf1, Fgf19, Fgfr4, Fshb, Gfi1, Ggcx, Gh1, Gip, Gltp, Gnai1, Gpam, Gper1, Gpihbp1, Gpld1, Gpr146,
Gprc6a, H6pd, Hnf4a, Hrh1, Hsd17b13, Hsd3b5, Htr2a, Htr2b, Htr2c, Idh1, Idi2, Idi2-ps1, Ifng, Igf1, Igf1r, Igf2, Igfbp7, Il1a, Il1b, Ins2, Insig1, Insig2, Kat2b, Kat5, Kif12,
Klhl25, Ldlr, Lhcgr, LOC134482631, LOC134482634, LOC134482635, LOC134484812, Lpcat1, Lpcat3, Lpgat1, Lpin1, Malrd1, Mapk1, Mapk9, Marchf6, Mbtps2, Mc2r, Mfsd2a, Mir1, Mir125a, Mir132, Mir182, Mir185, Mir1a-1, Mir204,
Mir206, Mir30c1, Mir30c2, Mir33, Mir342, Mir455, Mir9-1, Mir9-2, Mir9-3, Mir96, Mir98, Mlxipl, Mtor, Mup4l1, Mvk, Nfkb1, Nme1, Nme2, Npy1r, Nr0b1, Nr1d1, Nr1h2, Nr1h3, Nr1h4, Nr3c1,
Nr5a2, Nt5e, Obp2a, Ormdl1, Ormdl2, Ormdl3, Paqr3, Paqr4, Pc, Pde8b, Pdgfa, Pdgfb, Pdk4, Pex2, Pibf1, Pitpnm1, Pitpnm2, Pla2g3, Pla2g4a, Pla2g6, Plaa, Plch2, Plin5, Pomc, Por,
Ppara, Pparg, Ppargc1a, Prkaca, Prkcd, Prkg1, Prl, Prmt3, Prox1, Ptgs2, Qki, Rab38, Rdh10, Rdh16, Rest, Rgn, Scap, Scarb1, Sec14l2, Serpina12, Sf1, Sgms1, Sik1, Sirt1, Sirt2,
Sirt3, Sirt4, Slc27a1, Slc45a3, Smpd3, Snai1, Snai2, Sorbs1, Sphk1, Sphk2, Srebf1, Srebf2, Srsf1, Star, Stard4, Tcf7l2, Tmx1, Tnf, Trib3, Tspo, Ubr4, Wdtc1, Wnt4, Zbtb20, Znf750

GO term: regulation of lipid biosynthetic process
Any process that modulates the frequency, rate or extent of the chemical reactions and pathways resulting in the formation of lipids.
Identifier: GO:0046890
Synonyms: regulation of lipid anabolism; regulation of lipid biosynthesis; regulation of lipid formation; regulation of lipid synthesis; regulation of lipogenesis
Parent terms: is a regulation of biosynthetic process; is a regulation of lipid metabolic process
Regulates: regulates lipid biosynthetic process
Child terms with annotated genes: regulation of triglyceride biosynthetic process (27); regulation of fatty acid biosynthetic process (68); positive regulation of lipid biosynthetic process (130); regulation of steroid biosynthetic process (111); negative regulation of lipid biosynthetic process (85); regulation of phospholipid biosynthetic process (26); regulation of sphingolipid biosynthetic process (17); regulation of retinoic acid biosynthetic process (4); regulation of diacylglycerol biosynthetic process (1)
